G55383ZG
Homo sapiens, Enrichr library GlyGen Glycosylated Proteins 2022

Set type: proteins carrying a glycan
Resource: https://www.glygen.org/

Genes (30):
AZGP1 CALU CD276 CLU COL12A1 CSN1S1 CTSC DCN EPO FGB GGH HSPG2 ITGA2 LAMP1 LAMP2 LTBP1 LTF MAN2B1 MPZL1 MPZL2 NAGLU PIGR PIP PLD3 PLXNB2
PSAP RCN1 TF THBS1 TM9SF3
